Organism: Macaca mulatta
Source: Gene Ontology annotations
Aspect: biological process
Evidence codes: IEA electronic annotation

Genes annotated directly (1):
- RFX3 (regulatory factor X3): involved in, IEA

GO term: type B pancreatic cell maturation
A developmental process, independent of morphogenetic (shape) change, that is required for a type B pancreatic cell to attain its fully functional state. A type B pancreatic cell is a cell located towards center of the islets of Langerhans that secretes insulin.
Identifier: GO:0072560
Synonyms: pancreatic B cell maturation; pancreatic beta cell maturation
Parent terms: is a epithelial cell maturation; part of type B pancreatic cell development
